Organism: Sus scrofa
Source: Gene Ontology annotations
Aspect: molecular function
Evidence codes: IBA biological aspect of ancestor; IDA direct assay; IEA electronic annotation; ISS sequence or structural similarity

Genes annotated directly (13):
- ABCB6 (ATP binding cassette subfamily B member 6): enables, IBA; IEA
- AMBP (alpha-1-microglobulin/bikunin precursor): enables, ISS
- CYB561D2 (cytochrome b561 family member D2): enables, IBA; IEA
- CYP21A1 (cytochrome P450 family 21 subfamily A member 1): enables, IEA; ISS; IBA
- CYP2E1 (cytochrome P450 family 2 subfamily E member 1): enables, IEA; IBA; ISS
- FLVCR2: enables, IBA; IEA
- HEBP1: enables, ISS
- HMOX1: enables, IBA; IEA; ISS
- JAK2 (Janus kinase 2): enables, ISS; IEA
- PGRMC1 (progesterone receptor membrane component 1): enables, ISS; IEA
- SDHC (succinate dehydrogenase complex subunit C): enables, IDA PMID:15989954
- SDHD (succinate dehydrogenase complex subunit D): enables, IDA PMID:15989954; IBA
- STEAP1 (STEAP family member 1): enables, ISS

Genes annotated directly: enables, IEA (102):
- F1S3X0
- LOC100621347 (cytochrome c pseudogene)
- LOC100627093 (cytochrome P450 4X1)
- CYP1A2 (cytochrome P450 family 1 subfamily A member 2)
- CYP4F55 (cytochrome P450, family 4, subfamily F, polypeptide 55)
- GUCY1A1 (guanylate cyclase 1 soluble subunit alpha 1)
- LOC100522842 (cytochrome c)
- CYP4F22 (cytochrome P450 family 4 subfamily F member 22)
- CYP8B1 (cytochrome P450 family 8 subfamily B member 1)
- CYP2J35 (cytochrome P450 family 2 subfamily J member 35)
- MPO (myeloperoxidase)
- LOC110255237 (cytochrome P450 4F3)
- PGRMC2 (progesterone receptor membrane component 2)
- CYP1B1 (cytochrome P450 family 1 subfamily B member 1)
- CYP19A1 (cytochrome P450 family 19 subfamily A member 1)
- CYP4A24 (cytochrome P450 family 4 subfamily A member 24)
- ADGB (androglobin)
- LOC110259328 (cytochrome P450 4F2)
- PTGS2 (prostaglandin-endoperoxide synthase 2)
- CYP11B2 (cytochrome P450 family 11 subfamily B member 2)
- THAP4 (THAP domain containing 4)
- LOC110255311 (cytochrome P450 4A24-like)
- IDO2 (indoleamine 2,3-dioxygenase 2)
- A0A5G2QCB1
- PTGIS (prostaglandin I2 synthase)
- CYP4A21 (cytochrome P450 family 4 subfamily A member 21)
- CYP2C49 (cytochrome P450 family 2 subfamily C member 49)
- CYP7B1 (cytochrome P450 family 7 subfamily B member 1)
- CBS (cystathionine beta-synthase)
- LOC403333 (cytochrome P450 family 19 subfamily A member 1)
- EPX (eosinophil peroxidase)
- STC2 (stanniocalcin 2)
- CYP2S1 (cytochrome P450 family 2 subfamily S member 1)
- CYP39A1 (cytochrome P450 family 39 subfamily A member 1)
- A0A8W4FGL8
- A0A286ZQJ2
- NOS3 (nitric oxide synthase 3)
- CYP4X1 (cytochrome P450 family 4 subfamily X member 1)
- SRC (SRC proto-oncogene, non-receptor tyrosine kinase)
- CYP3A22 (cytochrome P450 family 3 subfamily A member 22)
- CYB5D2 (cytochrome b5 domain containing 2)
- LOC100625149 (guanylate cyclase soluble subunit beta-2)
- STEAP4 (STEAP4 metalloreductase)
- CYP4V2 (cytochrome P450 family 4 subfamily V member 2)
- CYP24A1 (cytochrome P450 family 24 subfamily A member 1)
- CYP3A227 (cytochrome P450 family 3 subfamily A member 227)
- A0A8W4FH73
- CYP4A23 (cytochrome P450 family 4 subfamily A member 23)
- CYP4F3
- PTGS1 (prostaglandin-endoperoxide synthase 1)
- DGCR8 (DGCR8 microprocessor complex subunit)
- CYP4A90 (cytochrome P450 family 4 subfamily A member 90)
- CYP3A29 (cytochrome P450 family 3 subfamily A member 29)
- KCNH7 (potassium voltage-gated channel subfamily H member 7)
- LPO (lactoperoxidase)
- A0A8W4FHR4
- CYP26A1 (cytochrome P450 family 26 subfamily A member 1)
- LOC110259329 (cytochrome P450 4F3)
- GUCY1A2 (guanylate cyclase 1 soluble subunit alpha 2)
- A0A8W4FKI0
- CYBB (cytochrome b-245 beta chain)
- NR1D1 (nuclear receptor subfamily 1 group D member 1)
- RSAD1 (radical S-adenosyl methionine domain containing 1)
- DUOX2 (dual oxidase 2)
- HRG (histidine rich glycoprotein)
- NOS1 (nitric oxide synthase 1)
- COX1 (cytochrome c oxidase subunit I)
- MB (myoglobin)
- CYP1A1 (cytochrome P450 family 1 subfamily A member 1)
- CYP27A1 (cytochrome P450 family 27 subfamily A member 1)
- I3LCB9
- CYP2C293 (cytochrome P450 family 2 subfamily C member 293)
- CYP11B1
- NOX4 (NADPH oxidase 4)
- TPO (thyroid peroxidase)
- A0A8W4FDZ8
- CYP51A1 (cytochrome P450 family 51 subfamily A member 1)
- CYCS (cytochrome c, somatic)
- F1RHI4
- CYC1 (cytochrome c1)
- TDO2 (tryptophan 2,3-dioxygenase)
- EIF2AK1 (eukaryotic translation initiation factor 2 alpha kinase 1)
- NOX3 (NADPH oxidase 3)
- NOS2 (nitric oxide synthase 2)
- CYP4B1 (cytochrome P450 family 4 subfamily B member 1)
- CYP19A2 (cytochrome P450 19A2)
- LOC102167481 (cytochrome P450 4F3-like)
- CYBA (cytochrome b-245 alpha chain)
- CYP7A1 (cytochrome P450 family 7 subfamily A member 1)
- LOC100739101 (cytochrome P450 4F3)
- CYP26B1 (cytochrome P450 family 26 subfamily B member 1)
- METTL1 (methyltransferase 1, tRNA methylguanosine)
- A0A4X1TZ73
- GUCY1B1 (guanylate cyclase 1 soluble subunit beta 1)
- IDO1 (indoleamine 2,3-dioxygenase 1)
- PXDN (peroxidasin)
- CYP20A1 (cytochrome P450 family 20 subfamily A member 1)
- LOC100519295 (cytochrome c pseudogene)
- NGB (neuroglobin)
- CYP26C1 (cytochrome P450 family 26 subfamily C member 1)
- CYP2A19 (cytochrome P450 family 2 subfamily A member 19)
- UPK3BL2 (uroplakin 3B like 2)

Genes annotated directly: enables, IEA; IBA (36):
A0A286ZQC2, A0A287BS91, A0A8W4FII9, CAT, CYB5A, CYB5B, CYB5R4, CYGB, CYP2B6B, CYP2C297, CYP2C301, CYP2C33, CYP2C42, CYP2D6, CYP2F1, CYP2G2, CYP2J33, CYP2J34, CYP2J93, CYP2R1, CYP2U1, CYP2W1, CYP46A1, F1RII5, HBA,
HBB, HBE1, HBM, HBQ1, HBZ, LOC100739741, LOC110259958, LOC110261221, P02009, P04246, SUOX

Genes annotated directly: enables, IBA (5):
SLC48A1 HMOX2 A0A8W4FNI8 FLVCR1 HEBP2

Genes annotated directly: enables, IEA; ISS (4):
- CYP11A1 (cytochrome P450 family 11 subfamily A member 1)
- CYP17A1 (cytochrome P450 family 17 subfamily A member 1)
- DUOX1 (dual oxidase 1)
- TBXAS1 (thromboxane A synthase 1)

GO term: heme binding
Binding to a heme, a compound composed of iron complexed in a porphyrin (tetrapyrrole) ring.
Identifier: GO:0020037
Synonyms: haem binding
Parent terms: is a tetrapyrrole binding
